# DNA recombinase assembly

Organism: Rattus norvegicus
Source: Gene Ontology annotations
Aspect: biological process
Evidence codes: IBA biological aspect of ancestor; IEA electronic annotation; ISO sequence orthology; ISS sequence or structural similarity

The aggregation, arrangement and bonding together of strand exchange proteins (recombinases) into higher order oligomers on single-stranded DNA.

Genes annotated directly (6):
- Brca2 (BRCA2, DNA repair associated): involved in, ISS; ISO
- Dmc1 (DNA meiotic recombinase 1): involved in, IBA
- Rad52 (RAD52 DNA repair protein): involved in, IEA
- Spidr (scaffold protein involved in DNA repair): involved in, ISO
- Swsap1 (SWIM-type zinc finger 7 associated protein 1): involved in, ISO
- Zswim7 (zinc finger, SWIM-type containing 7): involved in, ISO

Further genes annotated to more specific terms (2):
- Mcmdc2 (minichromosome maintenance domain containing 2)
- Rad51c (RAD51 paralog C)

Identifier: GO:0000730
Synonyms: Rad51 nucleoprotein filament formation
Parent terms: is a protein-DNA complex assembly; is a DNA repair complex assembly; part of double-strand break repair via synthesis-dependent strand annealing
Child terms with annotated genes: meiotic DNA recombinase assembly (2)
